Organism: Mus musculus
Source: MSigDB 2026.2.Mm, GO biological process

Members (81):
- Agtr2 (angiotensin II receptor, type 2)
- Ugt1a2 (UDP glucuronosyltransferase 1 family, polypeptide A2)
- Jak2 (Janus kinase 2)
- Scnn1a (sodium channel, nonvoltage-gated 1 alpha)
- Smyd3 (SET and MYND domain containing 3)
- Trim63 (tripartite motif-containing 63)
- Agtr1a (angiotensin II receptor, type 1a)
- Pck1 (phosphoenolpyruvate carboxykinase 1, cytosolic)
- Ephx1 (epoxide hydrolase 1, microsomal)
- Agtr1b (angiotensin II receptor, type 1b)
- Npas4 (neuronal PAS domain protein 4)
- Ddit4 (DNA-damage-inducible transcript 4)
- Rest (RE1-silencing transcription factor)
- Atp5f1a (ATP synthase F1 subunit alpha)
- Tbx2 (T-box 2)
- Aqp1 (aquaporin 1)
- Stc1 (stanniocalcin 1)
- Zfp36 (zinc finger protein 36)
- Foxo3 (forkhead box O3)
- Sstr5 (somatostatin receptor 5)
- Rpl32 (ribosomal protein L32)
- Hcn2 (hyperpolarization-activated, cyclic nucleotide-gated K+ 2)
- Star (steroidogenic acute regulatory protein)
- Mstn (myostatin)
- Ass1 (argininosuccinate synthetase 1)
- Sgk1 (serum/glucocorticoid regulated kinase 1)
- Zfp747 (zinc finger protein 747)
- Mettl21c (methyltransferase 21C, AARS1 lysine)
- Neurod1 (neurogenic differentiation 1)
- Mir21a (microRNA 21a)
- Zfp36l2 (zinc finger protein 36, C3H type-like 2)
- Ugt1a8 (UDP glucuronosyltransferase 1 family, polypeptide A8)
- Ugt1a9 (UDP glucuronosyltransferase 1 family, polypeptide A9)
- Ifnb1 (interferon beta 1, fibroblast)
- Crh (corticotropin releasing hormone)
- Anxa1 (annexin A1)
- Edn1 (endothelin 1)
- Ube2l3 (ubiquitin-conjugating enzyme E2L 3)
- Fbxo32 (F-box protein 32)
- Myod1 (myogenic differentiation 1)
- Gdnf (glial cell line derived neurotrophic factor)
- Cpe (carboxypeptidase E)
- Klf9 (Kruppel-like transcription factor 9)
- Bmp4 (bone morphogenetic protein 4)
- Cflar (CASP8 and FADD-like apoptosis regulator)
- Tgfb1 (transforming growth factor, beta 1)
- Ugt1a7c (UDP glucuronosyltransferase 1 family, polypeptide A7C)
- Scnn1g (sodium channel, nonvoltage-gated 1 gamma)
- Gsk3a (glycogen synthase kinase 3 alpha)
- Ccl2 (C-C motif chemokine ligand 2)
- Etnppl (ethanolamine phosphate phospholyase)
- Scnn1b (sodium channel, nonvoltage-gated 1 beta)
- Rps6kb1 (ribosomal protein S6 kinase B1)
- Gstp1 (glutathione S-transferase, pi 1)
- Isl1 (ISL1 transcription factor, LIM/homeodomain)
- Ugt1a6a (UDP glucuronosyltransferase 1 family, polypeptide A6A)
- Serpinf1 (serine (or cysteine) peptidase inhibitor, clade F, member 1)
- Gper1 (G protein-coupled estrogen receptor 1)
- mt-Nd3 (NADH dehydrogenase 3, mitochondrial)
- Zfp36l1 (zinc finger protein 36, C3H type-like 1)
- Hnrnpu (heterogeneous nuclear ribonucleoprotein U)
- Pck2 (phosphoenolpyruvate carboxykinase 2 (mitochondrial))
- Nr3c1 (nuclear receptor subfamily 3, group C, member 1)
- Sstr2 (somatostatin receptor 2)
- Ugt1a6b (UDP glucuronosyltransferase 1 family, polypeptide A6B)
- Casp9 (caspase 9)
- Fam107a (family with sequence similarity 107, member A)
- Mir155 (microRNA 155)
- Eif4e (eukaryotic translation initiation factor 4E)
- Eif4ebp1 (eukaryotic translation initiation factor 4E binding protein 1)
- Nr3c2 (nuclear receptor subfamily 3, group C, member 2)
- Il17a (interleukin 17A)
- Gsk3b (glycogen synthase kinase 3 beta)
- Usp8 (ubiquitin specific peptidase 8)
- Ugt1a1 (UDP glucuronosyltransferase 1 family, polypeptide A1)
- Zfp764 (zinc finger protein 764)
- Zfp747l1 (zinc finger protein 747 like 1)
- Hmgcs2 (3-hydroxy-3-methylglutaryl-Coenzyme A synthase 2)
- Errfi1 (ERBB receptor feedback inhibitor 1)
- Foxo1 (forkhead box O1)
- Sstr4 (somatostatin receptor 4)

Gene list: GOBP_CELLULAR_RESPONSE_TO_CORTICOSTEROID_STIMULUS
cellular response to corticosteroid stimulus
Exact source: GO:0071384
